Organism: Homo sapiens
Source: ChEA3, GTEx co-expression library
Content: the 300 genes whose expression follows the factor's most closely across GTEx samples

Co-expressed genes (300):
ZNF785, TRIM52, CAPN10-DT, RPL32P3, DFFB, RAD51-AS1, ZNF182, TRAPPC2, TRMT10B, GPALPP1, ZNF506, BCLAF3, LINC01089, C8orf44, SPIN3, ZFP14, PMS2P3, NSD3, AVL9, DNAJB14, ZNF445, ZNF512, INPP4A, ZNF493, SLC35E2A,
LINC01772, NICN1, DCP2, GIT2, ZNF767P, APAF1, SLC25A40, AGK, ANKRD49, PRANCR, SEC24B-AS1, EZH1, ZNF738, STX7, ZNF484, ZNF37BP, MCM3AP-AS1, ZNF224, PTK2B, ING4, IPCEF1, KIN, ZNF611, ZNF252P-AS1, ZNF397,
TYW5, PROX2, HNRNPA1L2, ACBD6, PRR3, CROCCP3, AP4B1, MUTYH, ZNF776, TTC9C, AP4B1-AS1, SNHG20, RBM45, C2CD5, E2F5, SCAI, BICD1, PRDM2, VAMP1, ZNF862, RASA2, CPSF6, ZNF780A, MIR4453HG, LENG8-AS1,
PWWP2A, ZNF775, TRANK1, CD47, OGT, MANEA-DT, UNKL, ZDHHC17, TAS2R14, ZC3H12B, MED28, LINC00173, ZNF519, HYCC2, TRDMT1, ZCCHC18, SIDT1, ETF1, ZSCAN26, ZNF549, ZNF783, DEF8, OSGEP, ZNF337, ZNF594,
TMEM260, ANKZF1, NAPEPLD, C1orf220, MPHOSPH8, TAS2R4, PAK1, ZNF235, ZNF333, CTC1, EPM2AIP1, PSIP1, CACNA1F, ZNF740, MTERF4, MED23, OTUD5, ZNF175, DCAF17, USP45, USP48, ZFYVE27, MARF1, VHL, IL16,
SEM1, POU6F1, ZNF674, KRABD4, SGTB, CHIC1, DENND4B, PPIP5K2, ORC4, ATG12, IQSEC1, STAM-DT, ZNF701, MITD1, ZNF14, MARCHF1, ZNF439, EIF4G1, LUC7L3, SLC35E2B, ZNF540, POU2F2, PDS5B, ZMYM6, TMEM169,
ZEB1-AS1, CARMIL2, LHX4, DGKE, JADE2, LRCH3, ZFP82, BCAS4, ZNF248, ZNF816, STX16, MICAL1, BTN2A1, ZNF737, ANGEL2, GRIPAP1, ADAR, TYK2, PPP1R3E, SPRY3, ZBED8, MGRN1, CCDC32, BICRAL, PRELID3A,
PIK3CD, TTC13, ELMO1, USP49, INTS6L, OGG1, ANP32A, JRK, DLEU7, ZBTB26, ATM, LIN7A, CRYGS, METTL4, ZNF804A, MTMR4, CELF2, TSLIG2, CERKL, FAM13A-AS1, LINC00115, SORL1, MRPS15, TMEM147, ANKLE1,
PDE6C, ZNF529, LINC02449, GRK2, ARHGEF2, ZNF721, HSD17B1, ZNF461, ZNF567-DT, OGA, LRRC4, ZNF253, EED, TIA1, ZNF630, ZNF665, TMSB15B, HCG25, UBR5-DT, ALOX12-AS1, RXRB, PNISR, ENTPD1, RFXAP, TRIM3,
FMR1, PTPN18, CDC42SE2, ZSCAN30, GEMIN7-AS1, ZBTB25, C20orf203, MFSD8, ZNF789, SMG1P7, RHEBL1, SPOUT1, ING3, YEATS2, PCYOX1L, ZRANB2, USP3, ALKBH6, LINC01215, MICU3, CCDC88B, RAB37, GABRB2, ZNF708, MBD4,
MRNIP, CYFIP2, CD22, TRAF1, RNPC3, TMED8, RGS17, ZNF32-AS1, GLS, PAXIP1-AS2, PSPN, VOPP1, MAP1LC3B2, NUDT17, MSL3, RBM33, KCNAB3, BASP1, PAPOLG, RNH1, ZNF718, EIF2AK2, RTRAF, UHRF2, ZNF286B,
CEP295, GPRASP1, NDST3, YES1, SLC36A1, NRF1, NECTIN2, UBAP1L, ZC3H12D, RRP7BP, MYO5A, PIK3C3, RASGEF1A, TLR10, INPP5B, TRAF3IP2-AS1, DDX17, FGFR1OP2, GRB2, GNRH1, HARS2, ZNF589, SNAP25, ING5, CBX7

Transcription factor: ZNF169 (zinc finger protein 169)
